Mesothelin (MSLN)
Therapeutic Target Database, clinical trial target

Gene: MSLN
Synonyms: Prepromegakaryocytepotentiating factor; Pre-pro-megakaryocyte-potentiating factor; Mesothelin, cleaved form; MPF; CAK1 antigen
Function: Membrane-anchored forms may play a role in cellular adhesion.

Drugs by highest clinical status
Phase 2: CRS-207; MORAb-009
Phase 1/2: Anti-mesothelin CAR transduced PBL (car-t-cell-therapy); CAR-T cells targeting Mesothelin (car-t-cell-therapy); Anti-Mesothelin CAR-T cells (car-t-cell-therapy); HPN536; CAR-T cells targeting mesothelin (car-t-cell-therapy); TC-510; TC-210
Phase 1: Anti-Mesothelin CAR-T cells (car-t-cell-therapy); Hu-CART meso cells (car-t-cell-therapy); CAR-T cells targeting Mesothelin (car-t-cell-therapy); Anti-meso-CAR T cells (car-t-cell-therapy); Meso-CART (car-t-cell-therapy); Autologous T cells transfected with chimeric anti-mesothelin immunoreceptor SS1 (car-t-cell-therapy); Anti-meso-CAR vector transduced T cells (car-t-cell-therapy); CAR-T Cells targeting Mesothelin (car-t-cell-therapy); Mesothelin-targeted T cells (car-t-cell-therapy); CART-meso cells (car-t-cell-therapy); BAY 94-9343 (modulator); Anti-mesothelin CAR T Cells (car-t-cell-therapy); ICasp9M28z T cell (car-t-cell-therapy); RG7882; HuCART-meso cells (car-t-cell-therapy); MCY-M11; ATA2271; 227Th-labelled MSLN-TTC; CARTmeso/19 (car-t-cell-therapy(dual specific)); CART-meso-19 T cells (car-t-cell-therapy(dual specific))
Clinical trial: CART-meso cells (car-t-cell-therapy)
Discontinued in Phase 1: SS1(dsFv)-PE38
Preclinical: ATA3271
